# ribonucleoside triphosphate phosphatase activity

Organism: Drosophila melanogaster
Source: Gene Ontology annotations
Aspect: molecular function
Further genes annotated only to more specific terms: 423
Evidence codes: IEA electronic annotation

Catalysis of the reaction: a ribonucleoside triphosphate + H2O = a ribonucleoside diphosphate + H+ + phosphate.

Genes annotated directly: enables, IEA (4):
CG10581, CG8500, Gem3, RagC-D

Identifier: GO:0017111
Synonyms: NTPase activity
Parent terms: is a pyrophosphatase activity
Child terms with annotated genes: GTPase activity (156); ATP hydrolysis activity (271)
